Gene set: nucleus subceruleus, left
Species: Homo sapiens
Database: Harmonizome dataset Allen Brain Atlas Adult Human Brain Tissue Gene Expression Profiles
Set type: tissue
Association: gene-tissue associations by differential expression of gene across tissues
Measurement: gene expression by microarray

High expression (518):
DBH, PLCL1, BPNT2, PAX8, ZNF565, CHP2, PALS1, USP31, RHNO1, SLC12A6, SCARB2, NKX2-8, DIPK1A, ZFYVE16, CCNI2, IRX4, FAR1, MMS22L, SLC35A5, SLC6A5, OR2M2, TSBP1, FAN1, SLC6A4, NDUFAF3,
PLIN3, SECISBP2L, CLCN3, UBE4A, CCDC152, OR4N2, EDIL3, FAM13C, TOMM20, OMG, ATP10B, MOSPD2, TMEM144, CD300C, DMRTC2, DRD5, TGFA, MBP, ZDHHC20, AAR2, KCNS3, CEP170P1, RCAN1, PAX2, SAMD8,
LRP2, PAIP2B, SPTLC2, TBC1D12, KBTBD2, CCNE2, COL8A1, SPOCK3, RAD51B, UGT2B17, SNX30, PICSAR, ZKSCAN1, LGR5, SCD, KRABD4, PIEZO2, TPH2, PXK, NLN, INPP5F, MAN2A1, MAB21L2, JPT2, SLF2,
FMO5, ABHD5, SELENOP, LINC03122, ACSL1, RAB30, CPOX, CPEB2, HSD17B7P2, GLTP, ANKIB1, ZNF676, STXBP3, POGLUT1, MAFIP, PACC1, ERMN, AMD1, MAP7, MAP4K5, PDIA6, THBS2, INTS13, KIAA1755, KLHL4,
GPBP1L1, PKP4, PSEN1, ANLN, EXOC6B, RHOG, SMURF1, SYPL1, ITPRID1, NFE2, ARHGAP21, STAMBP, TRPV5, CCP110, ADAMTS4, FNTB, HEMK2, DHCR24, ZNF708, SPAG9, C21orf91, CAVIN4, TALDO1, ENDOD1, KCNJ2,
CNTNAP4, FIRRE, DCBLD2, FUT8, TRPC5, GOLGA7, INPP1, CLCA4, ABHD17B, QKI, SVIP, MYO1D, MYLK, JAM3, CLDN11, RNF13, SPAST, SEC61A2, ATP11A, RBPJP6, PDGFA, PDE6B, BACE1, KLHL32, REEP3,
FRYL, DDC, LIPA, C1GALT1, DEGS1, SLC18A2, ATG4C, KIAA1328, CD83, SHTN1, TMTC2, UGT8, ENPP4, TARS3, CYREN, CSDE1, HTR2C, TCHP, RFFL, RRBP1, PARN, ACER3, TSPAN8, SGMS1, ITGA2,
FAM124A, NDRG1, COMP, ADGRG2, SEMA4D, PIP4K2A, CCDC88A, MOBP, PRRG1, CRABP1, IFIT2, CLDND1, MAOA, SYNJ2, FMNL2, GAB1, ERLN, SRD5A3, KLRC3, RBPJ, SOX10, PLP1, GPR37, TTLL7, CYP51A1,
OTP, CDC14C, CHMP2B, TMEM170A, LIPC, TH, DICER1, CATSPERT, MATN1-AS1, OTC, SPCS2, GCFC2, SLC12A2, GLRA1, ENPP2, DEPDC7, CTNNA3, FBXO7, MACF1, FOLH1, EVI2A, FAXDC2, STK32B, GALNT15, ENPP6,
RAB7B, HMSD, FAM107B, PCLAF, PICALM, NIPAL4, TP53TG5, KCTD7, TF, GALNT6, TRAM1L1, TCFL5, OR7C2, GABRE, ADGRE2, CPS1, STRN, PPP2R3A, SUGT1P1, SOX2-OT, PTGES3, DBNDD2, ERBB3, MBOAT1, SLAIN1,
LITAF, ASPRV1, HINT3, TP53INP2, ABCA8, GLDN, PIGM, DNAJA4, TCP11L2, CRYAB, HBA2, APIP, ZEB2, SLC9A9, ARHGAP36, CTNNA1, CTSV, EQTN, S100A1, PDE8A, NCOA4, LRP5L, NOBOX, DYNC1I2, CYTH1,
CARTPT, ZDHHC9, OTUD7B, HRCT1, FZD2, MEIS2, ELOVL1, TRIM59, CYP7B1, SGK2, ACSBG1, SMARCA5, SGCE, POC1B, OR6C76, ZNF208, HSPA2, FAM157A, ETFRF1, GABRQ, PCSK6, KLRC4, MAP4K4, MTURN, FEZ1,
CDK5RAP2, SLC31A2, IMPDH2, AKR1C4, DUSP22, OR6C74, LOC79160, VRK2, SALL1, ONECUT1, NPC1, RBP7, ADIPOR2, MAP3K7, LAMP2, NEK3, CRKL, APBB2, FUT8-AS1, SRSF6, CASTOR3P, HBP1, PDE11A, PTPRD, ZNHIT6,
BBX, OR2L13, DENND5A, ZNF619, FAIM, LOC441454, ZNF713, LANCL1, LYPLAL1, CANT1, YDJC, MAL, NINJ2, PRKACB, EMILIN2, NAA25, TMEM165, PMFBP1, TMEM41B, BACE2, TMEM139, NDE1, FGFR2, LOC646890, KIF5B,
DPYD, PPP1R14A, C2CD2, TRIM58, SEPTIN7, SLC7A14, APOD, EBAG9, BEST1, HOXA2, LACC1, APLP1, SC5D, LOC100131170, FRS2, HOXD1, PAQR5, EHF, DPYSL5, USP38, MAG, AGMO, RAI14, SNX19, GTF2IP1,
CA2, PLD1, NXPE3, GNAI1, AIDA, RASSF2, TMTC4, SNX9, PDE1C, SH3TC2, FXYD4, MOG, CNP, TM9SF3, SEPTIN10, TRIP12, AGA, CPM, C10orf90, GPRC5B, MATN2, MTMR10, HAGLR, RABEP1, TTTY13,
LRRC8D, SAMD4A, RIMOC1, COL9A1, PSMD10, HDGFL1, AKIRIN1, VCF2, ICOSLG, NME8, CDK18, VAMP3, CHADL, WNK1, SEMA3B, LOC645195, SILC1, SAMD11, HUWE1, LPAR1, C18orf54, FOXA2, SLC9A7, GINS4, IL37,
TCP1, ZNF146, SLC6A19, THSD7B, S100B, FOLH1B, ANAPC5, CARNS1, DYNC1LI2, DEFB124, WIPF1, SNX1, SLC22A15, UFL1, ZNF728, PDE4B, ANKRD40, OR13C5, TRIM16L, ADAM10, SLC66A3, S1PR5, FOXE1, SFR1, CERS2,
SEPTIN2, VSTM4, TRIM40, ANKRD17, HBA1, FDFT1, DYNC1I2P1, NRBP2, WDPCP, MAPRE2, PRDX6, HACD3, PHLDA3, IP6K3, VLDLR, SENP2, WDFY1, DOCK10, DOCK1, P2RX7, LOC644450, MRAP, NKX6-2, CALCRL, TTYH2,
HOXB3, AGPAT4, COL4A5, RNF125, NTN1, LOC644422, BMP3, ARPIN, ZNF766, SORT1, PACS2, RNASE1, CYB5R2, GJC2, HIP1, MIR100HG, MYO1E, PLAAT3, TCF12, AASS, PLAAT5, FAM95C, CDH20, CNOT11, LINC00847,
VSTM5, TRADD, TSPAN15, RAB5A, AKR1C1, FRMD4B, USP54, C9orf85, CBR1, CAPN3, MAGT1, LOC441666, CDH19, LAPTM4B, SLC5A11, ZNF571, NSL1, LOC389607

Low expression (386):
SIX6, ZNF513, WDR73, DUSP23, FBXW9, DTX3, GABRA6, RASA4CP, AP1S3, GRIK5, PPP1R35, SLC37A1, PCDHGB8P, GPR63, PLAGL1, LOC652276, TMEM234, PKD1P1, STK11IP, ITPA, NR2F6, SLC26A10P, SETD1B, MARCHF9, AFAP1-AS1,
CCBE1, LOC100133131, ZNF598, ENTR1P2, C1orf74, ZGPAT, GBF1, DUSP4, FAM117A, PRMT8, GJD2, LRRC56, PPP1R16A, SCMH1, CORO1A, ZNF541, TXNDC11, FAAP100, TAPBP, CLBA1, LMX1A, TMEM198B, OTUD3, CRTC1, ZIK1,
CHRDL1, IQCF3, BIN3, ZNF768, LRFN4, SLC39A2, WFDC1, DCAF11, CSRNP1, ANKHD1-EIF4EBP3, STX5, ELL3, REL, SULT1C2, LYPLA2P1, LRFN3, CTSE, RASD1, CR1, SP8, LSMEM1, AGFG2, TPTE2P3, KLHL34, ZMYND10,
GALNT11, TMEM250, BDH1, CA5BP1, MSL3B, SNHG28, PTGR3, MMP23A, HDGFL2, DECR2, PKIG, FBXO34, CELF3, NYAP2, STK11, SNRPC, TANGO6, RNF40, OVCA2, CFAP410, TTTY6B, PLEKHJ1, NT5C3B, CCDC9, ADAMTS2,
CHPF, MFAP1, SFTPA1, PCSK2, COPZ1, PORCN, YWHAH-AS1, VPS37B, P2RY11, ZNF875, TNFSF12, VAX1, ENKD1, QTGAL, FANCG, SHANK2, NAT14, PRCD, INO80E, CC2D2A, ERGIC1, BICDL1, TBL2, ODAD3, TLE5,
SLC16A2, FAM182B, MEN1, PDZD4, HDHD5, CES2, R3HDM4, SPMIP10, PABPN1, DRC5, TNPO2, SSBP4, COL13A1, TBC1D3P5, SIPA1L1, VPS45, LAMTOR3, MBD3, WDR18, MICAL2, SNF8, ANKRD13D, GNB2, FAM222A-AS1, PGLS,
GYS1, HMCN2, RIN1, FAM86B3P, KCNIP2, SETD6, DNASE1L1, RPUSD2, CDHR2, HPX, OR7G2, NEK2, MLST8, PRR5-ARHGAP8, BCL9L, B4GALT3, CYP21A2, COL26A1, WIZ, LYSMD4, WDR4, RPL32P3, KRTAP26-1, ODF2, SLC33A2,
LRWD1, LYN, RAPGEF1, LRRC20, LOC200726, RETREG3, FGF18, VARS2, AXIN2, C8orf33, SLC6A17, ZNF90, RAB40C, HTRA2, C16orf86, OTUB2, UBXN11, RPUSD1, TOR2A, MAPK7, GTPBP2, ZNF696, OR2V2, MIOS, ST3GAL2,
LONRF1, MPP4, MCHR2, STK17B, H2AC1, SEMA6C, OSGEP, CPSF4, ABCB9, GOLGA2P10, TTC13, GSK3A, EPS15L1, SNHG10, ACSBG2, SPDYA, ATAD3A, CNOT12, PNPLA7, PTP4A3, TCP10L, PSMG3-AS1, SSR2, ADAMTS16, VPS25,
DVL1, GIGYF1, MICAL1, CNTN5, BSDC1, ST6GALNAC6, KLF8, MACROH2A2, CHMP3, DMRT3, LRRC66, SLC25A22, KCNQ2, ASPDH, CA9, CCDC154, FOXH1, CALHM2, PDSS2, GOLGA2P7, DEDD2, PSPN, AP1M2, ENTPD7, INTS3,
TPCN2, KDM5C, DYRK1B, DLX6, S100A7, TIPE1, RFC2, MORN1, ACOT2, PPM1M, PTK2B, SCN5A, PAK6, SYT7, ETV4, YAF2, PGM2, LYPLA1, PROKR2, RNF148, TPX2, CBR3, ATAD3B, BNIP1, PCDHA9,
KLC2, NFKBIL1, TCF25, LOC646903, CITED2, ZBTB45, BPNT1, GP1BB, LOC100131826, EXPH5, SAT2, SUGP2, ZFTA, C20orf203, BSPRY, HEMK1, MAP3K12, DUSP5, DUSP11, MED21, GPR162, SLC2A8, SPEG, SATB2-AS1, TIAM2,
SYNPR, C1QTNF9B, PCDHGA5, SMPD3, SGSM3, MYNN, DRAXIN, PANK2, ALKBH4, GET3, ZNF398, GP6, MGC45800, ADORA2B, C11orf86, CLCNKA, DPY19L2P2, VPS37C, CRLS1, CARMIL2, NDRG4, SMARCB1, MALT1, RUNDC1, SLC7A8,
PTCH2, A4GALT, TBC1D3, RPS6KA4, WNK2, FPGS, ADAT2, FGD6, ATG16L2, FAM90A1, MROH1, TTC8, PDSS1, ZNF408, RPTOR, LOC645937, NELFB, LY6E, KLHL36, PLEKHH3, RPUSD3, TTC21A, KITLG, SLC25A5-AS1, STUB1,
VCX3A, TASP1, ARMCX1, HDC, LOC643441, FGF5, SLC16A13, C10orf95, IQSEC3, ARVP6125, SMAD1, DUSP8, IDUA, CHKB, ULK3, RGR, COQ8B, ATG2A, LZTS3, MIGA2, THBS3, MIR7-3HG, MAP3K10, BMAL1, GATA4,
IRF2BP1, KARS1, DLGAP1, IQCC, HCAR2, FOXD4, OR5A2, SH3GL1, ARFGAP1, BAP1, FUT2
